Organism: Mus musculus
Source: miEAA, GO Annotations indirect mature

microRNAs (5):
- mmu-miR-466o-5p
- mmu-miR-1306-5p
- mmu-miR-466c-5p
- mmu-miR-3473c
- mmu-miR-466b-5p

microRNA set: alkylbase DNA N-glycosylase activity (GO:0003905)
